# acyl-CoA metabolic process

Organism: Macaca mulatta
Source: Gene Ontology annotations
Aspect: biological process
Evidence codes: IBA biological aspect of ancestor; IEA electronic annotation

The chemical reactions and pathways involving acyl-CoA, any derivative of coenzyme A in which the sulfhydryl group is in thiolester linkage with an acyl group.

Genes annotated directly (3):
- ACOT6 (acyl-CoA thioesterase 6): involved in, IBA; IEA
- ACOT8 (acyl-CoA thioesterase 8): involved in, IBA; IEA
- BAAT (bile acid-CoA:amino acid N-acyltransferase): involved in, IBA; IEA

Genes annotated directly: involved in, IBA (8):
- LOC696244 (acyl-coenzyme A synthetase ACSM2B, mitochondrial)
- ACOT9 (acyl-CoA thioesterase 9)
- ACOT11 (acyl-CoA thioesterase 11)
- ACSM3 (acyl-CoA synthetase medium chain family member 3)
- ACOT7 (acyl-CoA thioesterase 7)
- ACSM1 (acyl-CoA synthetase medium chain family member 1)
- ACSM5 (acyl-CoA synthetase medium chain family member 5)
- ACSM4 (acyl-CoA synthetase medium chain family member 4)

Genes annotated directly: involved in, IEA (8):
- ACACA (acetyl-CoA carboxylase alpha)
- ACACB (acetyl-CoA carboxylase beta)
- ACLY (ATP citrate lyase)
- ACOT2 (acyl-CoA thioesterase 2)
- GPAT4 (glycerol-3-phosphate acyltransferase 4)
- MLYCD (malonyl-CoA decarboxylase)
- OSGIN1 (oxidative stress induced growth inhibitor 1)
- OXSM (3-oxoacyl-ACP synthase, mitochondrial)

Further genes annotated to more specific terms (50):
- SUCLA2 (succinate-CoA ligase ADP-forming subunit beta)
- OGDH (oxoglutarate dehydrogenase)
- HSD17B4 (hydroxysteroid 17-beta dehydrogenase 4)
- HMGCS2 (3-hydroxy-3-methylglutaryl-CoA synthase 2)
- BCKDHB (branched chain keto acid dehydrogenase E1 subunit beta)
- PDHA2 (pyruvate dehydrogenase E1 subunit alpha 2)
- NUDT7 (nudix hydrolase 7)
- DIP2A (disco interacting protein 2 homolog A)
- MVK (mevalonate kinase)
- A0A5F7ZST7
- PDHA1 (pyruvate dehydrogenase E1 subunit alpha 1)
- ACOT12 (acyl-CoA thioesterase 12)
- MVD (mevalonate diphosphate decarboxylase)
- ELOVL3 (ELOVL fatty acid elongase 3)
- ELOVL6 (ELOVL fatty acid elongase 6)
- MED8 (mediator complex subunit 8)
- DLST (dihydrolipoamide S-succinyltransferase)
- ELOVL4 (ELOVL fatty acid elongase 4)
- PDHX (pyruvate dehydrogenase complex component X)
- SUCLG2 (succinate-CoA ligase GDP-forming subunit beta)
- ELOVL7 (ELOVL fatty acid elongase 7)
- F7CRT4
- HMGCR (3-hydroxy-3-methylglutaryl-CoA reductase)
- PDHB (pyruvate dehydrogenase E1 subunit beta)
- GCDH (glutaryl-CoA dehydrogenase)
- DBT (dihydrolipoamide branched chain transacylase E2)
- PMVK (phosphomevalonate kinase)
- GLYAT (glycine-N-acyltransferase)
- MMUT (methylmalonyl-CoA mutase)
- ACSL5 (acyl-CoA synthetase long chain family member 5)
- MCEE (methylmalonyl-CoA epimerase)
- HMGCS1 (3-hydroxy-3-methylglutaryl-CoA synthase 1)
- ACSL1 (acyl-CoA synthetase long chain family member 1)
- ACSS2 (acyl-CoA synthetase short chain family member 2)
- ACSL6 (acyl-CoA synthetase long chain family member 6)
- THEM4 (thioesterase superfamily member 4)
- PPCS (phosphopantothenoylcysteine synthetase)
- ACSL4 (acyl-CoA synthetase long chain family member 4)
- DGAT1 (diacylglycerol O-acyltransferase 1)
- PCCA (propionyl-CoA carboxylase subunit alpha)
- FITM2 (fat storage inducing transmembrane protein 2)
- DLAT (dihydrolipoamide S-acetyltransferase)
- FAR1 (fatty acyl-CoA reductase 1)
- DLD (dihydrolipoamide dehydrogenase)
- ELOVL5 (ELOVL fatty acid elongase 5)
- ACSL3 (acyl-CoA synthetase long chain family member 3)
- ACSS1 (acyl-CoA synthetase short chain family member 1)
- ELOVL1 (ELOVL fatty acid elongase 1)
- DGAT2 (diacylglycerol O-acyltransferase 2)
- FAR2 (fatty acyl-CoA reductase 2)

Identifier: GO:0006637
Synonyms: acyl-CoA metabolism
Parent terms: is a nucleoside phosphate metabolic process; is a sulfur compound metabolic process; is a purine-containing compound metabolic process
Child terms with annotated genes: acetyl-CoA metabolic process (22); succinyl-CoA metabolic process (8); fatty-acyl-CoA metabolic process (26); L-methylmalonyl-CoA metabolic process (2); acyl-CoA biosynthetic process (31); benzoyl-CoA metabolic process (1); malonyl-CoA metabolic process (4)
